# Usher Syndrome, Type I

Organism: Homo sapiens
Source: Enrichr library DisGeNET
Set type: genes associated with a disease
Resource: https://www.disgenet.org

Genes (17):
- PCDH15 (protocadherin related 15)
- MYO7A (myosin VIIA)
- USH1K (Usher syndrome 1K (autosomal recessive))
- ADGRV1 (adhesion G protein-coupled receptor V1)
- CDH23 (cadherin related 23)
- USH2A (usherin)
- RLBP1 (retinaldehyde binding protein 1)
- USH1H (Usher syndrome 1H (autosomal recessive))
- TYR (tyrosinase)
- USH1E (Usher syndrome 1E (autosomal recessive, severe))
- CDH23-AS1 (CDH23 antisense RNA 1)
- GNAT2 (G protein subunit alpha transducin 2)
- CIB2 (calcium and integrin binding family member 2)
- ALDH7A1 (aldehyde dehydrogenase 7 family member A1)
- USH1C (USH1 protein network component harmonin)
- USH1G (USH1 protein network component sans)
- OMP (olfactory marker protein)
